Drugs and their targets in the Therapeutic Target Database (DSigDB)
Organism: Homo sapiens

Ocaperidone: inhibitor of CTGF; drug s of CTGF, DRD2, HTR2A; antagonist of DRD2, HTR2A; multitarget of DRD2, HTR2A
Iloperidone: antagonist of DRD2, HTR2A; multitarget of DRD2, HTR2A; drug s of DRD2, HTR2A
CHEMBL457025: inhibitor of DRD3
CHEMBL468833: inhibitor of DRD3
CHEMBL240589: inhibitor of DRD3
CHEMBL201232: inhibitor of DRD3
CHEMBL468017: inhibitor of DRD3
CHEMBL1774080: antagonist of DRD3; drug s of DRD3
SB 277011: antagonist of DRD3; drug s of DRD3
7-Ohdpat: inhibitor of DRD3
Fingolimod hydrochloride: modulator of S1PR1; inhibitor of S1PR1; drug s of S1PR1, DRD3; antagonist of DRD3
CHEMBL468022: inhibitor of DRD3
CHEMBL458397: inhibitor of DRD3
CHEMBL514885: inhibitor of DRD3
6-amino-1-(3-carboxypropyl)-3-(4-methoxyphenyl)pyridazin-1-ium: antagonist of DRD3; drug s of DRD3
CHEMBL88365: inhibitor of DRD3
CHEMBL64553: inhibitor of DRD3
UNII-E6CKI5C54O: inhibitor of DRD3
5-OH-Dpat: inhibitor of DRD3
CHEMBL164631: inhibitor of DRD3
3-(1-Propyl-3-piperidinyl)benzonitrile: inhibitor of DRD3
CHEMBL187420: inhibitor of DRD3
CHEMBL310607: inhibitor of DRD3
CHEMBL164950: inhibitor of DRD3
CHEMBL468016: inhibitor of DRD3
CHEMBL507567: inhibitor of DRD3
CHEMBL467767: inhibitor of DRD3
CHEMBL334529: inhibitor of DRD3
CHEMBL513352: inhibitor of DRD3
Pnu 99194A: drug s of DRD3
CHEMBL468834: inhibitor of DRD3
AGN-PC-0MV8D5: antagonist of DRD3; drug s of DRD3
A-690344: inhibitor of DRD3
Azaperone: inhibitor of DRD3
FAUC 73: inhibitor of DRD3
CHEMBL456825: inhibitor of DRD3
AS-9705: antagonist of DRD3
CHEMBL469181: inhibitor of DRD3
CHEMBL569746: inhibitor of DRD3
CHEMBL469182: inhibitor of DRD3
